regulation of ERK1 and ERK2 cascade
Canis lupus familiaris, Gene Ontology annotations

Any process that modulates the frequency, rate or extent of signal transduction mediated by the ERK1 and ERK2 cascade.

Identifier: GO:0070372
Synonyms: regulation of ERK1 and ERK2 signaling pathway; regulation of ERK1 and ERK2 signalling pathway; regulation of ERK1/2 cascade
Parent terms: is a regulation of MAPK cascade
Regulates: regulates ERK1 and ERK2 cascade
Child terms with annotated genes: negative regulation of ERK1 and ERK2 cascade (34); positive regulation of ERK1 and ERK2 cascade (101)
Aspect: biological process
Evidence codes: IBA biological aspect of ancestor; IEA electronic annotation; ISS sequence or structural similarity

Genes annotated directly (2):
- IL1A (interleukin 1 alpha): involved in, IBA
- ERBB2 (erb-b2 receptor tyrosine kinase 2): involved in, ISS

Genes annotated directly: involved in, IBA; IEA (4):
- SACK1D (scaffolding CK1 anchoring protein D)
- STYX (serine/threonine/tyrosine interacting protein)
- IL1B (interleukin 1 beta)
- TRAF7 (TNF receptor associated factor 7)

Genes annotated directly: involved in, IEA (11):
BTLA, CCN1, EPHA2, EPHA7, EPHB1, FN1, PKHD1, RASGRP1, ROS1, SYK, ZDHHC17

Further genes annotated to more specific terms (131):
PTK2B, SMAD4, EPHB2, NOTCH2, APOE, PDGFB, THPO, SPRED3, FGF21, NPS, MAP2K1, NHERF1, HRAS, FGF4, ANGPT1, PDGFD, ALKAL2, CCL3, TLR4, DUSP6, DNAJC27, MOS, DLG1, PDGFA, PDE8A,
CSF1R, SPRY4, CCL19, PRKCZ, F2RL1, C3orf33, EMILIN1, FPR2, C5AR1, SEMA7A, FFAR4, ATF3, HMGB1, CD44, EZR, PDGFC, TRPV4, DUSP10, PTPN11, EPHA4, ALKAL1, CCR1, F2R, HTR2C, IL26,
HAND2, MAP2K7, CXCL17, GPR183, PIN1, MIF, SPRY3, GAREM1, GCG, FGF19, NECAB2, ARRB2, LOC100683481, FGB, HAVCR2, FGF1, PTPN22, CARD9, RAPGEF2, PDGFRB, GBP1, FGG, PRXL2C, TNFRSF11A, NPSR1,
NGF, SERPINF2, TREM2, P2RY6, DENND2B, ACKR3, SPRED1, RANBP9, MT-III, CRKL, DUSP3, CALCR, ERBB4, FBLN1, DSTYK, PYCARD, PTPN2, FGFR4, BMPER, TGFB1, SPRY1, MFHAS1, PSCA, CD74, FERMT2,
CHRNA7, ITGB1BP1, PTPRC, CCL21, ARHGAP8, NLRP6, PDE8B, PHB1, PDGFRA, GPR55, DUSP26, SPRY2, NTRK1, ADCYAP1, CD36, SPRED2, PTPN1, BRAF, DUSP15, SLAMF1, MC5R, HTR2B, ADRB3, GPER1, ARRB1,
TNIP1, NOTCH1, EGFR, FGF23, OR2AT4, PRKD2
